# dCTP deaminase activity

Organism: Dictyostelium discoideum
Source: Gene Ontology annotations
Aspect: molecular function
Evidence codes: IBA biological aspect of ancestor; IEA electronic annotation

Catalysis of the reaction: dCTP + H2O + H+ = dUTP + NH4+.

Genes annotated directly (2):
- DDB_G0268194 (dCTP deaminase): enables, IEA; IBA
- DDB_G0293580 (dCTP deaminase): enables, IEA; IBA

Identifier: GO:0008829
Parent terms: is a hydrolase activity, acting on carbon-nitrogen (but not peptide) bonds, in cyclic amidines; is a deaminase activity
